Set: Norovirus Hu/Shanghai/SH5/2009/CHN VP1
Species: Homo sapiens
Database: Enrichr library Virus-Host PPI P-HIPSTer 2020
Set type: human proteins that interact, or are predicted to interact, with a virus or viral protein
Resource: http://phipster.org/

Genes (56):
- KIR3DS1 (killer cell immunoglobulin like receptor, three Ig domains and short cytoplasmic tail 1)
- ITGA4 (integrin subunit alpha 4)
- HSPA5 (heat shock protein family A (Hsp70) member 5)
- CDK2 (cyclin dependent kinase 2)
- MSN (moesin)
- SFN (stratifin)
- ENO1 (enolase 1)
- TARS1 (threonyl-tRNA synthetase 1)
- CSNK2A1 (casein kinase 2 alpha 1)
- STAT3 (signal transducer and activator of transcription 3)
- LILRB2 (leukocyte immunoglobulin like receptor B2)
- ERBB3 (erb-b2 receptor tyrosine kinase 3)
- TRIM21 (tripartite motif containing 21)
- YWHAQ (tyrosine 3-monooxygenase/tryptophan 5-monooxygenase activation protein theta)
- CTNNB1 (catenin beta 1)
- PSMB9 (proteasome 20S subunit beta 9)
- AP2A1 (adaptor related protein complex 2 subunit alpha 1)
- LILRB1 (leukocyte immunoglobulin like receptor B1)
- UBC (ubiquitin C)
- YWHAE (tyrosine 3-monooxygenase/tryptophan 5-monooxygenase activation protein epsilon)
- CD8A (CD8 subunit alpha)
- APP (amyloid beta precursor protein)
- ARHGEF4 (Rho guanine nucleotide exchange factor 4)
- YWHAH (tyrosine 3-monooxygenase/tryptophan 5-monooxygenase activation protein eta)
- YWHAG (tyrosine 3-monooxygenase/tryptophan 5-monooxygenase activation protein gamma)
- TRIB3 (tribbles pseudokinase 3)
- BRCA1 (BRCA1 DNA repair associated)
- NFKB1 (nuclear factor kappa B subunit 1)
- SUMO2 (small ubiquitin like modifier 2)
- FN1 (fibronectin 1)
- HLA-A (major histocompatibility complex, class I, A)
- PIK3R1 (phosphoinositide-3-kinase regulatory subunit 1)
- PSMB6 (proteasome 20S subunit beta 6)
- YWHAZ (tyrosine 3-monooxygenase/tryptophan 5-monooxygenase activation protein zeta)
- ERBB2 (erb-b2 receptor tyrosine kinase 2)
- EP300 (EP300 lysine acetyltransferase)
- GRK2 (G protein-coupled receptor kinase 2)
- EGFR (epidermal growth factor receptor)
- ATM (ATM serine/threonine kinase)
- EZR (ezrin)
- LGALS1 (galectin 1)
- SUMO1 (small ubiquitin like modifier 1)
- YWHAB (tyrosine 3-monooxygenase/tryptophan 5-monooxygenase activation protein beta)
- RELA (RELA proto-oncogene, NF-kB subunit)
- VCAM1 (vascular cell adhesion molecule 1)
- GRB2 (growth factor receptor bound protein 2)
- THBS1 (thrombospondin 1)
- IGSF8 (immunoglobulin superfamily member 8)
- SRC (SRC proto-oncogene, non-receptor tyrosine kinase)
- B2M (beta-2-microglobulin)
- NPM1 (nucleophosmin 1)
- STAT1 (signal transducer and activator of transcription 1)
- TERF2 (telomeric repeat binding factor 2)
- UBD (ubiquitin like modifier D)
- TERF1 (telomeric repeat binding factor 1)
- SQSTM1 (sequestosome 1)
